GO term: positive regulation of macroautophagy
Species: Rattus norvegicus
Database: Gene Ontology annotations
Description: Any process, such as recognition of nutrient depletion, that activates or increases the rate of macroautophagy to bring cytosolic macromolecules to the vacuole/lysosome for degradation.
Identifier: GO:0016239
Synonyms: positive regulation of starvation-induced autophagy; up regulation of macroautophagy; up-regulation of macroautophagy; upregulation of macroautophagy
Parent terms: is a positive regulation of autophagy; is a regulation of macroautophagy
Regulates: positively regulates macroautophagy
Child terms with annotated genes: positive regulation of reticulophagy (3); positive regulation of autophagosome maturation (7); positive regulation of mitophagy (26); positive regulation of xenophagy (10); positive regulation of lipophagy (5); positive regulation of aggrephagy (6); positive regulation of autophagosome assembly (24)
Aspect: biological process
Evidence codes: IBA biological aspect of ancestor; IDA direct assay; IEA electronic annotation; ISO sequence orthology; ISS sequence or structural similarity

Genes annotated directly (13):
- C9orf72 (C9orf72, member of C9orf72-SMCR8 complex): involved in, ISS; IEA; ISO
- Il4 (interleukin 4): involved in, ISS; ISO
- Map3k7 (mitogen activated protein kinase kinase kinase 7): involved in, IEA; ISO
- Pink1 (PTEN induced kinase 1): involved in, IEA; ISO
- Rufy4 (RUN and FYVE domain containing 4): involved in, IEA; IBA; ISO
- Scoc (short coiled-coil protein): involved in, ISS; ISO
- Sesn2 (sestrin 2): involved in, IBA; IEA; ISO
- Sting1 (stimulator of interferon response cGAMP interactor 1): involved in, ISS; IBA; IEA; ISO
- Tbk1 (TANK-binding kinase 1): involved in, IEA; ISO
- Trim13 (tripartite motif-containing 13): involved in, IBA; ISO
- Tsc1 (TSC complex subunit 1): involved in, IDA PMID:23435171
- Tsc2 (TSC complex subunit 2): acts upstream of or within, ISO | involved in, IBA; ISO
- Wdr24 (WD repeat domain 24): involved in, IBA

Genes annotated directly: involved in, ISO (6):
Wac Rab12 Ikbkg Gpsm1 Sirt1 Gnai3

Genes annotated directly: acts upstream of or within, ISO (8):
Bnip3, Bnip3l, Dcn, Epm2a, Hif1a, Hmox1, Kdr, Pim2

Further genes annotated to more specific terms (70):
- Ambra1 (autophagy and beclin 1 regulator 1)
- Calcoco2 (calcium binding and coiled-coil domain 2)
- Fbxo7 (F-box protein 7)
- Tomm7 (translocase of outer mitochondrial membrane 7)
- Slc25a5 (solute carrier family 25 member 5)
- Tom1 (target of myb1 membrane trafficking protein)
- Pip4k2b (phosphatidylinositol-5-phosphate 4-kinase type 2 beta)
- Irgm (immunity-related GTPase M)
- Atg7 (autophagy related 7)
- Hspb8 (heat shock protein family B (small) member 8)
- Gdf1 (growth differentiation factor 1)
- Mapk3 (mitogen activated protein kinase 3)
- Snx7 (sorting nexin 7)
- Stub1 (STIP1 homology and U-box containing protein 1)
- Nod2 (nucleotide-binding oligomerization domain containing 2)
- Elapor1 (endosome-lysosome associated apoptosis and autophagy regulator 1)
- Usp33 (ubiquitin specific peptidase 33)
- Ube2a (ubiquitin-conjugating enzyme E2A)
- Bag3 (BAG cochaperone 3)
- Adrb2 (adrenoceptor beta 2)
- Vps13d (vacuolar protein sorting 13 homolog D)
- Ripk2 (receptor-interacting serine-threonine kinase 2)
- Sptlc2 (serine palmitoyltransferase, long chain base subunit 2)
- Eif2ak1 (eukaryotic translation initiation factor 2 alpha kinase 1)
- Optn (optineurin)
- Rnf31 (ring finger protein 31)
- Pip4k2a (phosphatidylinositol-5-phosphate 4-kinase type 2 alpha)
- Rab3gap2 (RAB3 GTPase activating non-catalytic protein subunit 2)
- Trim32 (tripartite motif-containing 32)
- Kat5 (lysine acetyltransferase 5)
- Huwe1 (HECT, UBA and WWE domain containing E3 ubiquitin protein ligase 1)
- Snx18 (sorting nexin 18)
- Csnk2a1 (casein kinase 2 alpha 1)
- Wdr45 (WD repeat domain 45)
- Cdc37 (cell division cycle 37, HSP90 cochaperone)
- Fyco1 (FYVE and coiled-coil domain autophagy adaptor 1)
- Hdac6 (histone deacetylase 6)
- Zdhhc19 (zDHHC palmitoyltransferase 19)
- Atm (ATM serine/threonine kinase)
- Slc25a4 (solute carrier family 25 member 4)
- Hk2 (hexokinase 2)
- Cdk5rap3 (CDK5 regulatory subunit associated protein 3)
- Sptlc1 (serine palmitoyltransferase, long chain base subunit 1)
- Becn1 (beclin 1)
- Pip4k2c (phosphatidylinositol-5-phosphate 4-kinase type 2 gamma)
- Rab3gap1 (RAB3 GTPase activating protein catalytic subunit 1)
- Sh3glb1 (SH3 domain -containing GRB2-like endophilin B1)
- Mul1 (mitochondrial E3 ubiquitin protein ligase 1)
- Vdac1 (voltage-dependent anion channel 1)
- Moap1 (modulator of apoptosis 1)
- Atp5if1 (ATP synthase inhibitory factor subunit 1)
- Prkn (parkin RBR E3 ubiquitin protein ligase)
- Cers1 (ceramide synthase 1)
- Gba1 (glucosylceramidase beta 1)
- Ddrgk1 (DDRGK domain containing 1)
- Snx4 (sorting nexin 4)
- Smcr8 (SMCR8-C9orf72 complex subunit)
- Ulk1 (unc-51 like autophagy activating kinase 1)
- Atg2a (autophagy related 2A)
- Clec16a (C-type lectin domain containing 16A)
- Tlr2 (toll-like receptor 2)
- Nod1 (nucleotide-binding oligomerization domain containing 1)
- Snx30 (sorting nexin family member 30)
- Wipi1 (WD repeat domain, phosphoinositide interacting 1)
- Htt (huntingtin)
- Dele1 (DAP3 binding cell death enhancer 1)
- Chek2 (checkpoint kinase 2)
- Ufl1 (Ufm1-specific ligase 1)
- Lrsam1 (leucine rich repeat and sterile alpha motif containing 1)
- Ralb (RAS like proto-oncogene B)
